Gene list: exocyst
Species: Homo sapiens
Database: Harmonizome dataset GeneRIF Biological Term Annotations
Description: A protein complex peripherally associated with the plasma membrane that determines where vesicles dock and fuse. At least eight complex components are conserved between yeast and mammals. (Gene Ontology, GO_0000145)
Set type: biological term
Association: gene-biological term associations from literature-supported statements describing functions of genes
Measurement: association by literature curation

Genes (25):
- ARFGEF2 (ARF guanine nucleotide exchange factor 2)
- CDC42 (cell division cycle 42)
- CPLANE1 (ciliogenesis and planar polarity effector complex subunit 1)
- EGFR (epidermal growth factor receptor)
- EVC2 (EvC ciliary complex subunit 2)
- EXOC1 (exocyst complex component 1)
- EXOC2 (exocyst complex component 2)
- EXOC4 (exocyst complex component 4)
- EXOC5 (exocyst complex component 5)
- EXOC6 (exocyst complex component 6)
- EXOC7 (exocyst complex component 7)
- EXOC8 (exocyst complex component 8)
- EZH2 (enhancer of zeste 2 polycomb repressive complex 2 subunit)
- IKBKG (inhibitor of nuclear factor kappa B kinase regulatory subunit gamma)
- IQGAP1 (IQ motif containing GTPase activating protein 1)
- MIR26A1 (microRNA 26a-1)
- PKD2 (polycystin 2, transient receptor potential cation channel)
- RAB11A (RAB11A, member RAS oncogene family)
- RAB11FIP4 (RAB11 family interacting protein 4)
- RALA (RAS like proto-oncogene A)
- RALB (RAS like proto-oncogene B)
- RHOA (ras homolog family member A)
- RHOQ (ras homolog family member Q)
- SEPTIN9 (septin 9)
- WASHC1 (WASH complex subunit 1)
